sweat gland
Homo sapiens, TISSUES (Jensen lab), knowledge channel; confidence from 1 to 5

A simple tubular gland of the skin that secretes perspiration, is widely distributed in nearly all parts of the human skin, and consists typically of an epithelial tube extending spirally from a minute pore on the surface of the skin into the dermis or subcutaneous tissues where it ends in a convoluted tuft.

Identifier: BTO:0001331
Parent terms: is a excretory gland; is a exocrine gland
Aspect: BrendaTissueOBO

Genes annotated directly (1):
- EDA (ectodysplasin A): confidence 4, UniProtKB-RC
